ZNF280B
Homo sapiens, miEAA, NPInter mature

microRNAs (56):
- hsa-miR-1-3p
- hsa-miR-1264
- hsa-miR-127-3p
- hsa-miR-1279
- hsa-miR-1294
- hsa-miR-1323
- hsa-miR-16-2-3p
- hsa-miR-195-3p
- hsa-miR-199a-3p
- hsa-miR-199b-3p
- hsa-miR-19a-3p
- hsa-miR-19b-1-5p
- hsa-miR-202-3p
- hsa-miR-205-3p
- hsa-miR-206
- hsa-miR-2110
- hsa-miR-3065-3p
- hsa-miR-30a-3p
- hsa-miR-30b-3p
- hsa-miR-30c-1-3p
- hsa-miR-30d-3p
- hsa-miR-30e-3p
- hsa-miR-3118
- hsa-miR-3119
- hsa-miR-3173-3p
- hsa-miR-331-3p
- hsa-miR-338-3p
- hsa-miR-4257
- hsa-miR-4272
- hsa-miR-4302
- hsa-miR-4317
- hsa-miR-4458
- hsa-miR-4500
- hsa-miR-489-3p
- hsa-miR-495-3p
- hsa-miR-514a-3p
- hsa-miR-514b-3p
- hsa-miR-518a-3p
- hsa-miR-519a-3p
- hsa-miR-519b-3p
- hsa-miR-519c-3p
- hsa-miR-520g-3p
- hsa-miR-520h
- hsa-miR-526b-3p
- hsa-miR-527
- hsa-miR-548c-3p
- hsa-miR-548o-3p
- hsa-miR-5688
- hsa-miR-570-3p
- hsa-miR-576-3p
- hsa-miR-592
- hsa-miR-648
- hsa-miR-7-1-3p
- hsa-miR-7-2-3p
- hsa-miR-877-3p
- hsa-miR-98-5p
